Organism: Candida tropicalis MYA-3404
Source: Gene Ontology annotations
Aspect: molecular function
Evidence codes: IEA electronic annotation

Genes annotated directly (1):
- JEN1 (Jen1p): enables, IEA

GO term: lactate transmembrane transporter activity
Enables the transfer of lactate from one side of a membrane to the other. Lactate is 2-hydroxypropanoate, CH3-CHOH-COOH; L(+)-lactate is formed by anaerobic glycolysis in animal tissues, and DL-lactate is found in sour milk, molasses and certain fruit juices.
Identifier: GO:0015129
Parent terms: is a monocarboxylic acid transmembrane transporter activity
